OLIG2 (oligodendrocyte transcription factor 2)
Homo sapiens, ChEA3 tissue library, colon

Content: genes co-expressed with the factor in samples of this tissue

Co-expressed genes (300):
CLC CCR3 OLIG1 VSTM1 DPEP2 GAPT ADAM8 LST1 GATA1 LRRC25 PSTPIP1 CORO1A SELPLG C11orf21 TSPAN32 WAS ARHGAP25 GPR25 NCF2 ITGB2 BIN2 DOK2 RGS14 FGR C19orf38
SPI1 MAP3K7CL OSCAR PTPN6 TIPE2 S1PR4 NFE2 RGS19 CFP RNF166 FUT7 ARMH1 GPSM3 DDX11L10 FGD3 PLCB2 PIK3CD NCF1C LSP1 NCF1B PTCRA SLC46A2 SIRPB1 SAP25 GMFG
LIMD2 ADAMTS7P1 NCF4 GRAP2 MYO1G NCF1 KCNAB2 ICAM3 KLRF1 ARHGAP30 ALOX5 C16orf54 FAM78A ITGB7 HCK FES ARHGAP9 FMNL1 CLEC12A TRAF3IP3 MYO1F CYTH4 PARVG RGS18 PRSS57
NFAM1 TREML1 ADGRE3 ARHGDIB PILRA RP11-1094M14.8 ARRB2 RAC2 FRAT1 R3HDM4 TRAV14DV4 APBB1IP ADGRE1 P2RY13 TRAV25 RASGRP4 HRH2 SELL RIPOR2 JAML HLA-E SIGLEC5 LGALS12 TRAV8-1 TMEM71
SNX20 CORO7 LILRA2 SH2D1B ARHGAP45 NRGN THEMIS2 ARAP1 RAB37 FCN1 PHOSPHO1 TRGC1 ITGAM MNDA GP9 CMTM2 HK3 RASGRP2 VSIR FYB1 ZNF467 ABTB1 GLT1D1 CDC42SE1 CD300C
LCK CLEC4A PRAM1 MLC1 ITGAL ACRBP CSTA CD300A GCA CD37 PCED1B TUBB1 GIMAP4 AC018755.18 CX3CR1 TRAV21 TBC1D10C ADGRE5 LTB YPEL3 GZMM CXCR1 FPR1 OR52K3P MTCO3P5
LPAR2 MSRB1 TRAT1 LAT2 TREML2 DOK3 CXCR2 CTSW CD300LF PPBP ATG16L2 RIN3 TRDC HCG4P11 RHOG LAT PLD4 CD247 CD6 LYL1 TRBV18 LY6G6F GIMAP7 LILRB3 STK10
CCM2 TLR8 TRBV6-6 LRRK2 TRBV19 HLA-C TMC8 ANKRD13D ALOX5AP CPPED1 LCP1 RP11-321E2.5 SLA TRAV12-2 ZDHHC18 SASH3 CD5 FERMT3 LRCH4 LILRA1 SIRPB2 LAPTM5 SLC25A37 RASSF5 SUSD3
IL2RB HCLS1 TRBV7-9 IL17RA FCGR3A TRBV30 GMIP DDX11L9 RP4-669L17.8 TRBV14 FCMR XKR8 CD7 SHKBP1 SIGLEC9 GPR27 TRBV4-1 TRAV12-1 FOLR3 MAL VAV1 GLIPR2 DEF6 HVCN1 IL16
IPCEF1 ADGRG3 EVI2B ANXA2R OXER1 CNPY3 ARHGEF1 NOD2 MOB3A FRAT2 TSC22D4 TRBV6-1 SMAP2 FCGR1BP TRBC2 S1PR5 SH2D3C RASAL3 TRBV5-1 GIMAP1-GIMAP5 TAGLN2 TNFRSF10C TRAV8-4 SIGLEC14 PRKCB
GIMAP2 CD40LG CD53 CCR2 SIPA1 EVI2A CD300LB PIK3R5 GNLY CD3D TRBC1 PF4 LILRB2 GYPC PTAFR SEMA4D TCF7 RNASE2 IRF5 GATA3 LILRA6 TRGC2 ITGAX ACAP1 LINGO3
NLRC4 CD48 MATK CERKL P2RY8 SEPTIN1 NLRP1 CD244 ITGA2B RP11-34P13.15 PPM1M FGFBP2 FCRL6 AGER EVL NME8 EOMES CSF2RB SPNS3 KLRK1 IFITM2 TRGV9 LILRA5 PGLYRP1 TBX21
